# positive regulation of interleukin-21 production (GO:0032745)

Organism: Homo sapiens
Source: miEAA, GO Annotations indirect mature

microRNAs (81):
- hsa-miR-107
- hsa-miR-223-5p
- hsa-miR-320a-3p
- hsa-miR-486-5p
- hsa-miR-512-3p
- hsa-miR-6821-5p
- hsa-miR-5011-5p
- hsa-miR-548aw
- hsa-miR-223-3p
- hsa-miR-148a-3p
- hsa-miR-146a-5p
- hsa-miR-512-5p
- hsa-miR-30e-3p
- hsa-miR-526b-5p
- hsa-miR-451a
- hsa-miR-1264
- hsa-miR-335-3p
- hsa-miR-98-5p
- hsa-miR-367-5p
- hsa-miR-577
- hsa-let-7c-5p
- hsa-miR-125a-3p
- hsa-miR-30a-3p
- hsa-miR-6882-3p
- hsa-miR-4639-5p
- hsa-miR-146b-5p
- hsa-miR-556-5p
- hsa-miR-561-3p
- hsa-miR-548aj-5p
- hsa-miR-548g-5p
- hsa-let-7f-5p
- hsa-miR-136-5p
- hsa-miR-122-5p
- hsa-miR-5195-5p
- hsa-miR-218-5p
- hsa-miR-142-3p
- hsa-miR-578
- hsa-miR-155-5p
- hsa-miR-152-3p
- hsa-miR-4276
- hsa-miR-190a-3p
- hsa-miR-1277-5p
- hsa-miR-148b-3p
- hsa-miR-208b-5p
- hsa-miR-4517
- hsa-miR-3671
- hsa-miR-100-5p
- hsa-miR-33a-5p
- hsa-miR-6507-3p
- hsa-miR-208a-5p
- hsa-miR-1181
- hsa-miR-335-5p
- hsa-miR-607
- hsa-miR-1229-3p
- hsa-miR-8485
- hsa-miR-22-3p
- hsa-miR-548f-5p
- hsa-miR-431-5p
- hsa-miR-1-3p
- hsa-miR-203a-3p
- hsa-miR-548x-5p
- hsa-miR-124-3p
- hsa-let-7a-5p
- hsa-miR-30d-3p
- hsa-miR-1468-3p
- hsa-miR-497-3p
- hsa-miR-26a-5p
- hsa-miR-4480
- hsa-miR-9-5p
- hsa-miR-649
- hsa-let-7c-3p
- hsa-miR-34a-5p
- hsa-miR-27b-5p
- hsa-miR-511-3p
- hsa-miR-7853-5p
- hsa-miR-106a-5p
- hsa-miR-365a-3p
- hsa-miR-149-5p
- hsa-miR-19b-3p
- hsa-miR-19a-3p
- hsa-miR-105-5p
